retinitis pigmentosa 13
Homo sapiens, GenCC gene-disease validity submissions

Identifier: MONDO:0010806

Genes (1):
- PRPF8 (pre-mRNA processing factor 8): strong (autosomal dominant, Labcorp Genetics (formerly Invitae)) PMID:12714658 PMID:23484092; definitive (autosomal dominant, G2P); strong (autosomal dominant, PanelApp Australia) PMID:11468273 PMID:22039234
